abnormal tectorial membrane morphology
Mus musculus (genes given as human orthologs), Harmonizome dataset MPO Gene-Phenotype Associations

any structural anomaly of the overlaying membrane of cochlear duct, an extracellular matrix of the inner ear that contacts the stereocilia bundles of specialized sensory hair cells; sound induces movement of these hair cells relative to the tectorial membrane, deflects the stereocilia, and leads to fluctuations in hair cell membrane potential, transducing sound into electrical signals (Mammalian Phenotype Ontology, MP_0003149)

Link: http://www.informatics.jax.org/searches/Phat.cgi?id=MP:0003149
Set type: phenotype
Association: gene-phenotype associations from phenotyping studies of knockout mice
Measurement: association by various assays depending on phenotype

Genes (28):
APOE, COL11A2, COL9A1, DUOX2, ESPN, GRXCR1, HPN, IGF1, KCNJ10, KCNQ1, KIT, LOC102723475, MCOLN3, MYO6, OC90, OTOA, OTOG, PAX8, S1PR2, SLC12A2, SLC26A4, TECTA, TECTB, THRB, TMC1,
TMIE, TPO, TSHR
